Organism: Rattus norvegicus
Source: Gene Ontology annotations
Aspect: biological process
Evidence codes: IEP expression pattern; ISO sequence orthology

Genes annotated directly (1):
- Rapgef3 (Rap guanine nucleotide exchange factor 3): involved in, IEP PMID:18697745

Genes annotated directly: involved in, ISO (8):
- Ddit3 (DNA-damage inducible transcript 3)
- Enpp1 (ectonucleotide pyrophosphatase/phosphodiesterase 1)
- Scn11a (sodium voltage-gated channel alpha subunit 11)
- Pikfyve (phosphoinositide kinase, FYVE-type zinc finger containing)
- Acvrl1 (activin A receptor like type 1)
- Acvr2b (activin A receptor type 2B)
- Bmpr2 (bone morphogenetic protein receptor type 2)
- Hoxa1 (homeobox A1)

Genes annotated directly: acts upstream of or within, ISO (12):
Hhipl1, Gli3, Shh, Hey1, Luzp1, Comt, Ccdc93, Ldlr, Slc2a10, Hey2, Apoe, Efemp2

Further genes annotated to more specific terms (115):
Jag1 Dctn5 Eya1 Pcdha13 Pcdha4 Bmp4 Pcdha2 Adgrf5 Gja5 Arid2 Myocd Lox Myh10 Stra6 Lep Mir145 Robo2 Foxf1 Nkx3-1 Ptger4 Smad7 Fuz Ltbp1 Pcdha11 Nog
Fgf8 Tab1 Edn1 Ndst1 Eln Pcdha5 Ngfr Dll4 Ednra Foxh1 Nrp1 Notch1 Mir143 Sox4 Tbx2 Cxcr4 Pcdha8 Rbpj Hoxa13 Prrx2 Vegfa Bmpr1a Pde2a Sufu Ap2b1
Foxc2 Smarca4 Pcdha3 Naglu Lrp2 Smad6 Hand2 Lrp1 Hectd1 Angptl3 Tgfbr1 Dnm2 Kif7 Notch3 Hpgd Eng Prrx1 Fkbp10 Comp Nf1 Folr1 Pcdha12 Tbx1 Prox1 Srf
Adgrf4 Loxl1 Pcdha1 Robo1 Chrd Prdm1 Col3a1 Adamts6 Gaa Foxc1 Pdgfrb Tgfb2 Pcdhac1 Kat6a Aplnr Tgfbr2 Mylk Snx17 Pcdha6 Apob Gusb Wnt11 Egr2 Hes1 Cited2
Gla Fam3d Cntrl Nprl3 Tfap2b Six1 Zmiz1 Pcdha10 Prickle1 Chd7 Pcdha7 Megf8 Pcdhac2 Plxnd1 Pcdha9

GO term: artery development
The progression of the artery over time, from its initial formation to the mature structure. An artery is a blood vessel that carries blood away from the heart to a capillary bed.
Identifier: GO:0060840
Parent terms: is a blood vessel development
Child terms with annotated genes: aorta development (89); artery morphogenesis (75)
